Compound: SARS-CoV-2 3CLpro-IN-16
Species: Homo sapiens
Database: Probes & Drugs

Targets (9):
- ALDH1A1 (aldehyde dehydrogenase 1 family member A1): biochemical pActivity 6.1
- AMPC: biochemical pActivity 6.25
- HPGD (15-hydroxyprostaglandin dehydrogenase): biochemical pActivity 4.75
- HTT (huntingtin): biochemical pActivity 4.45
- LMNA (lamin A/C): biochemical pActivity 4.55
- MAPT (microtubule associated protein tau): biochemical pActivity 4.8
- NPSR1 (neuropeptide S receptor 1): biochemical pActivity 4.9
- REP: biochemical pActivity 5.01
- RORC (RAR related orphan receptor C): biochemical pActivity 4.75
